spindle matrix
Drosophila melanogaster, Gene Ontology annotations

A proteinaceous, nuclear-derived structure that embeds the microtubule spindle apparatus from pole to pole in a microtubule-independent manner during mitosis.

Identifier: GO:1990047
Parent terms: is a cellular anatomical structure; part of cytoskeleton
Aspect: cellular component
Evidence codes: IDA direct assay

Genes annotated directly (3):
- mad2 (mad2): located in, IDA PMID:19273613
- Asciz (ASCIZ zinc finger protein): located in, IDA PMID:27861562
- Mgtor (Megator): located in, IDA PMID:19273613
